Phenotype: embryonic/larval spiracle primordium
Species: Drosophila melanogaster
Database: FlyBase phenotype annotations (phenotypic class, or the anatomical structure affected)
Description: A(n) primordium that develops into some embryonic/larval spiracle.
Identifier: FBbt:00005599
Synonyms: primordium of embryonic/larval spiracle
Parent terms: is a spiracle primordium
Child terms with annotated genes: posterior spiracle primordium (14); anterior spiracle primordium (1)

Genes whose perturbation gives this phenotype (3):
- cv-c (crossveinless c): cv-c<7> PMID:17113384
- dsh (dishevelled): dsh<6> (germline clone, posterior) PMID:3803719; dsh<4> (germline clone, posterior) PMID:3803719; dsh<7> (germline clone, posterior) PMID:3803719; 2 more
- lin (lines): lin<unspecified>

Further genes annotated to more specific terms (13):
arm, ct, dome, mys, Pex1, pll, RhoGEF2, shg, sqh, Stat92E, Taldo, tsl, upd3
